Transcription factor: ZNF558 (zinc finger protein 558)
Species: Homo sapiens
Database: ChEA3, ARCHS4 co-expression library
Content: the 300 genes whose expression follows the factor's most closely across public RNA-seq samples

Co-expressed genes (300):
FAT1P1, ZNF713, FAM221A, CA5A, ZBTB8B, ZNF793, RHBG, ATP1A4, TLCD2, GTF2IRD2, TCF23, OR7D2, TSLIG3C, CCNB1IP1P2, ZNF556, ADGRD2, CATSPERG, WDR43, PKD1L2, RPL26P9, HCAR1, MORN3, IZUMO2, PPP5D1P, MRPS17P1,
AMD1P4, TRIM73, OLA1P3, ANKRD36B, USP33, ZNF891, NPFFR1, MPV17L, PLEKHD1, TMEM105, TMEM68, C5AR2, ACBD7, TMEM266, ZNF382, FAM227A, SPATA6L, ZNF774, ZNF665, AP4S1, SLC36A2, KIR3DX1, MOGAT3, PARP15, PCDHA9,
CATIP, ZNF99, NMNAT1, ZBTB8A, LHFPL5, ZNF253, LRRC57, ZNF674, CABP4, RILPL1, MCF2L2, GTF3AP1, PDZD7, ATP6V0A2, GTF2IP7, LINC02210, NUGGC, RPS6P20, ZNF554, PDE4C, RAB1B, DHX35, PHC3, USHBP1, PCDHGA6,
ZMAT1, HELB, CCDC122, SLC14A2, ZNF506, FAM228B, TMEM213, ZNF716, KIF6, ARF3, F2RL3, MTND4P30, DISC1, ZNF431, ZNF8, PTGES3L, ZNF383, ZNF70, FER1L5, CYP4F8, PCDHA4, SZRD1, CYP3A43, HINFP, CASP8,
ZNF490, LY6G5B, BCL2L15, NACC1, KCNJ5, POLN, ZNF320, IDO2, ZNF785, ELOCP33, DMC1, OTUD6A, STRC, PRR19, HDGF, CHRM5, HTN1, ASPA, TERB1, CCNB3P1, EPPIN, FOXL2NB, RPS6KA5, ABHD1, ZNF385C,
TCAF2, ZNF611, PSPN, ASH1L, SPIRE2, WTIP, SH2D3A, ARGFXP2, GALR1, ASB18, BCAS4, TMEM67, SLC52A1, ACTG1P9, PCDHGA8, PAAF1, CYP27C1, TMC2, CNR2, GABPB2, ZNF829, ZNF396, PCDHB1, ZFP14, BNIP3P37,
SLC26A8, CA5B, PACRGL, ALG9, XPNPEP3, P2RX5-TAX1BP3, PCBD2, GUSBP5, HERC2P8, HERC2P5, FAAP24, GPR137C, LRRD1, ZNF850, TCEANC2, ZIK1P1, AGO3, RRN3P1, LCTL, SLC25A16, TMEM116, ZNF969P, TRPV3, ATXN7L3, ZNF273,
ACOT11, SLC27A5, ZNF445, TMEM192, TCTN2, MDM4, EIF4G1, GOLGA6L1, PANO1, ABCA9, PGBD4, RGPD5, TUBGCP4, GPR82, UPF1, ZNF264, PLA2G4C, LRRC49, HYKK, COX18, CHRNA7, TSPAN10, WFDC1, LRRC74B, SPACA6,
CEACAM22P, ZNF568, NOS2P3, SH2D6, U2AF2, CFAP221, PNLIPP1, OPRD1, ZBTB25, POU5F2, KCTD19, TRIM72, LRRC59, AHCY, DENND2A, ZNF626, HAUS3, SCAND2P, EFCAB3, TMEM212, PRPF19, FBXW12, LRRC37A5P, PXMP4, CCDC150,
PCDHB13, MTO1, SLC30A2, CFAP69, NELFB, WDR1, ZDHHC24, OLA1P2, ZNF557, KCNG4, MTFMT, XKR9, CAPNS1, NOTO, SLC24A4, DAPK2, ZNF500, GRM7, CCDC30, SLC35E3, NEK5, FADS6, TCTN1, ZNF843, NOS1,
ZNF527, ZNF37BP, ZBTB3, SCAI, IFT22, SLC27A1, SLC25A45, SLC60A2, NIM1K, FAM153CP, HNRNPAB, TRAF7, EYS, CATSPERB, SACK1F, PRSS40A, LDHAL6CP, LYPD5, TPTE2P2, ZKSCAN3, NPAP1P2, IARS2P1, CHMP4B, CENPB, ASB3,
SLFN12L, CRPPA, KCNJ14, PROSER3, NOP9, FBXL20, ZNF708, CARD14, ZNF566, RAB35, SLC9A4, RBM22P2, PCDH11Y, ZNF292, ACOXL, IHO1, PDCD6IPP2, GLB1L3, ZNF333, RNF125, ZNF835, ADAMTSL3, NME2, PTGR2, CA6
